Organism: Mus musculus
Source: Gene Ontology annotations
Aspect: molecular function
Evidence codes: IBA biological aspect of ancestor; IDA direct assay; IEA electronic annotation; IMP mutant phenotype; ISO sequence orthology; ISS sequence or structural similarity

Genes annotated directly (8):
- Ncf1 (neutrophil cytosolic factor 1): enables, IMP PMID:10987289; IDA PMID:8119734; IEA; IBA; 1 more
- Ncf2 (neutrophil cytosolic factor 2): enables, IEA; IBA; ISO
- Ncf4 (neutrophil cytosolic factor 4): enables, IEA; ISS; IBA; ISO
- Noxa1: enables, IDA PMID:12473664; IBA; IEA; ISO
- Noxo1: enables, IDA PMID:12473664; IBA
- Pdgfb (platelet derived growth factor subunit B): enables, ISS; ISO
- Sh3pxd2a (SH3 and PX domains 2A): enables, IBA
- Sh3pxd2b (SH3 and PX domains 2B): enables, IBA

GO term: superoxide-generating NADPH oxidase activator activity
Binds to and increases the activity of the enzyme superoxide-generating NADPH oxidase.
Identifier: GO:0016176
Parent terms: is a enzyme activator activity
